Gene set: ETV3
Species: Homo sapiens
Database: Harmonizome dataset MSigDB Cancer Gene Co-expression Modules
Description: ets variant 3.  (NCBI Entrez Gene Database, 2117)
Link: http://www.broadinstitute.org/gsea/msigdb/cards/MORF_ETV3
Set type: co-expressed gene
Association: gene-gene associations by co-expression of genes across collections of microarray samples
Measurement: gene expression by microarray or RNA-seq

Genes (64):
ABCB9 ABO ADCYAP1 AFF2 AQP7 ARL3 BCL2 BMP10 CHST7 COX6A2 CTRL CYP11A1 DAPK2 DNAJC16 DPT DRC3 EPHB2 ERCC4 ESR1 ETV3 FNTB GJB5 GLE1 GRIK5 GRIP2
HOXD4 HTR1B HTR7 ITIH4 IVL KLHL18 KRT33A KRT33B KRT86 LTBP4 LY9 MAGEA9 MC5R MLN MSX1 MYO9B NCKIPSD NF1 NRTN NXPE3 P2RX7 PAX7 PAX9 PIGR PIK3CB
PLEKHB1 POU6F1 RXRG SLC13A2 SLC16A5 SLC2A1 SLC30A3 SLC4A3 SULT4A1 SYT5 TBC1D22A TBX19 TNFRSF25 UTRN
